# Semantic Dementia

Organism: Homo sapiens
Source: Enrichr library GeDiPNet 2023
Set type: genes associated with a disease
Resource: http://gedipnet.bicnirrh.res.in/

Genes (12):
TMEM106B, TOMM40, PSEN2, CHMP2B, C9orf72, TREM2, SORL1, ABCA7, APP, MAPT, PSEN1, GRN
